Disease: cerebral atherosclerosis
Species: Drosophila melanogaster
Database: Alliance of Genome Resources disease annotations
Description: An atherosclerosis of the cerebral vasculature.
Identifier: DOID:12720
Synonyms: cerebral atheroscleroses
Parent terms: is a atherosclerosis
Evidence codes: IEA electronic annotation

Associated genes (1):
- trio (trio): implicated via orthology, IEA based on KALRN (Hsa)
